Organism: Homo sapiens
Source: DisGeNET, all sources
Class: Sign or Symptom

Score 0.1 to 0.3 (120):
- NEB (nebulin)
- MTM1 (myotubularin 1)
- RYR1 (ryanodine receptor 1)
- SMN1 (survival of motor neuron 1, telomeric)
- SMN2 (survival of motor neuron 2, centromeric)
- ACADL (acyl-CoA dehydrogenase long chain)
- ACTA1 (actin alpha 1, skeletal muscle)
- ACY1 (aminoacylase 1)
- ANG (angiogenin)
- SLC25A4 (solute carrier family 25 member 4)
- ANXA11 (annexin A11)
- FXYD2 (FXYD domain containing ion transport regulator 2)
- CCND1 (cyclin D1)
- CFAP410 (cilia and flagella associated protein 410)
- CAPN3 (calpain 3)
- CCNF (cyclin F)
- CHAT (choline O-acetyltransferase)
- CHRNA1 (cholinergic receptor nicotinic alpha 1 subunit)
- CHRND (cholinergic receptor nicotinic delta subunit)
- CLCNKB (chloride voltage-gated channel Kb)
- COL6A1 (collagen type VI alpha 1 chain)
- COL6A2 (collagen type VI alpha 2 chain)
- COL6A3 (collagen type VI alpha 3 chain)
- COL12A1 (collagen type XII alpha 1 chain)
- COL13A1 (collagen type XIII alpha 1 chain)
- DAO (D-amino acid oxidase)
- DCTN1 (dynactin subunit 1)
- EGF (epidermal growth factor)
- EPHA4 (EPH receptor A4)
- ERBB4 (erb-b2 receptor tyrosine kinase 4)
- FKTN (fukutin)
- FUS (FUS DNA/RNA binding protein)
- GLE1 (GLE1 RNA export mediator)
- HADHA (hydroxyacyl-CoA dehydrogenase trifunctional multienzyme complex subunit alpha)
- HADHB (hydroxyacyl-CoA dehydrogenase trifunctional multienzyme complex subunit beta)
- HNRNPA1 (heterogeneous nuclear ribonucleoprotein A1)
- ITGA7 (integrin subunit alpha 7)
- KCNJ1 (potassium inwardly rectifying channel subfamily J member 1)
- LAMB2 (laminin subunit beta 2)
- MEN1 (menin 1)
- MYH2 (myosin heavy chain 2)
- MYH7 (myosin heavy chain 7)
- MYL1 (myosin light chain 1)
- MYL2 (myosin light chain 2)
- MYO9A (myosin IXA)
- NEFH (neurofilament heavy chain)
- NEK1 (NIMA related kinase 1)
- PFN1 (profilin 1)
- PLEC (plectin)
- POLG (DNA polymerase gamma, catalytic subunit)
- PON1 (paraoxonase 1)
- PON2 (paraoxonase 2)
- PON3 (paraoxonase 3)
- PRPH (peripherin)
- RANBP2 (RAN binding protein 2)
- ATXN2 (ataxin 2)
- SDHA (succinate dehydrogenase complex flavoprotein subunit A)
- SDHB (succinate dehydrogenase complex iron sulfur subunit B)
- SDHD (succinate dehydrogenase complex subunit D)
- SLC12A1 (solute carrier family 12 member 1)
- SLC12A3 (solute carrier family 12 member 3)
- SLC18A3 (solute carrier family 18 member A3)
- SLC25A1 (solute carrier family 25 member 1)
- SNAP25 (synaptosome associated protein 25)
- SOD1 (superoxide dismutase 1)
- VAMP1 (vesicle associated membrane protein 1)
- TK2 (thymidine kinase 2)
- TPM2 (tropomyosin 2)
- TPM3 (tropomyosin 3)
- TTN (titin)
- VCP (valosin containing protein)
- FGF23 (fibroblast growth factor 23)
- TAF15 (TATA-box binding protein associated factor 15)
- COLQ (collagen like tail subunit of asymmetric acetylcholinesterase)
- PLA2G6 (phospholipase A2 group VI)
- SQSTM1 (sequestosome 1)
- AIFM1 (apoptosis inducing factor mitochondria associated 1)
- HACD1 (3-hydroxyacyl-CoA dehydratase 1)
- VAPB (VAMP associated protein B and C)
- MATR3 (matrin 3)
- FIG4 (FIG4 phosphoinositide 5-phosphatase)
- DNAJB6 (DnaJ heat shock protein family (Hsp40) member B6)
- ABCB6 (ATP binding cassette subfamily B member 6 (LAN blood group))
- OPTN (optineurin)
- KLHL41 (kelch like family member 41)
- POMT1 (protein O-mannosyltransferase 1)
- PPARGC1A (PPARG coactivator 1 alpha)
- LDB3 (LIM domain binding 3)
- UNC13A (unc-13 homolog A)
- ATP13A2 (ATPase cation transporting 13A2)
- TARDBP (TAR DNA binding protein)
- PIGN (phosphatidylinositol glycan anchor biosynthesis class N)
- PNKD (PNKD metallo-beta-lactamase domain containing)
- CHMP2B (charged multivesicular body protein 2B)
- ACAD9 (acyl-CoA dehydrogenase family member 9)
- TBK1 (TANK binding kinase 1)
- DSE (dermatan sulfate epimerase)
- POMT2 (protein O-mannosyltransferase 2)
- UBQLN2 (ubiquilin 2)
- MAP3K20 (mitogen-activated protein kinase kinase kinase 20)
- TREM2 (triggering receptor expressed on myeloid cells 2)
- CNNM2 (cyclin and CBS domain divalent metal cation transport mediator 2)
- POMGNT1 (protein O-linked mannose N-acetylglucosaminyltransferase 1 (beta 1,2-))
- GLT8D1 (glycosyltransferase 8 domain containing 1)
- LMOD3 (leiomodin 3)
- SELENON (selenoprotein N)
- AARS2 (alanyl-tRNA synthetase 2, mitochondrial)
- SLC5A7 (solute carrier family 5 member 7)
- FKRP (fukutin related protein)
- COA8 (cytochrome c oxidase assembly factor 8)
- ORAI1 (ORAI calcium release-activated calcium modulator 1)
- TBCK (TBC1 domain containing kinase)
- PRRT2 (proline rich transmembrane protein 2)
- SYT2 (synaptotagmin 2)
- C9orf72 (C9orf72-SMCR8 complex subunit)
- CAVIN1 (caveolae associated protein 1)
- AGRN (agrin)
- CHCHD10 (coiled-coil-helix-coiled-coil-helix domain containing 10)
- SDHAF1 (succinate dehydrogenase complex assembly factor 1)
- CRPPA (CDP-L-ribitol pyrophosphorylase A)

Score below 0.1, mostly text-mined (6):
GJB1, SGCA, SLC5A2, VRK1, GUSBP14, EMSLR

Disease: Generalized muscle weakness
UMLS: C0746674
